GO term: oxidoreductase activity, acting on paired donors, with incorporation or reduction of molecular oxygen, reduced pteridine as one donor, and incorporation of one atom of oxygen
Species: Xenopus laevis
Database: Gene Ontology annotations
Description: Catalysis of an oxidation-reduction (redox) reaction in which hydrogen or electrons are transferred from reduced pteridine and one other donor, and one atom of oxygen is incorporated into one donor.
Identifier: GO:0016714
Parent terms: is a monooxygenase activity; is a oxidoreductase activity, acting on paired donors, with incorporation or reduction of molecular oxygen
Child terms with annotated genes: phenylalanine 4-monooxygenase activity (2); tryptophan 5-monooxygenase activity (1); tyrosine 3-monooxygenase activity (1); glyceryl-ether monooxygenase activity (1)
Aspect: molecular function
Evidence codes: IEA electronic annotation

Genes annotated directly: enables, IEA (4):
pah.L, pah.S, th.S, tph1.L

Further genes annotated to more specific terms (1):
agmo.L
